Transcription factor: ZFP62 (ZFP62 zinc finger protein)
Species: Homo sapiens
Database: ChEA3 tissue library, innate immunity
Content: genes co-expressed with the factor in samples of this tissue

Co-expressed genes (300):
TRO, RAD17, LDOC1, ARMCX2, ANKRD46, FGF10, CLCC1, NCBP2, SH3GL3, GRIK1, CASC3, CLCN3, ZNF770, GYG2, TNFRSF19, DZIP3, OGA, CEP290, ZFP30, SCN3A, KLHL27, HLTF, TP53BP1, USP47, SCN2A,
PLP1, NFIA, MSANTD4, PLEKHG1, STK36, ZNF385B, ZNF606, AP2B1, CNTN4, ZNF74, FBXO11, PIK3R3, BICD1, PRKCZ, DAB1, SRCIN1, ZNF883, MAGI1, MDGA2, NAP1L1, ABI2, FNBP1L, TMEM35A, ARHGEF9, GDAP1,
HPCAL4, MSL1, SCAMP1, TTC3, PIP4K2B, DHX40, MMUT, ZNF181, SUN1, SMARCC2, MATR3, ATRX, ARMCX4, PNMA2, KIF3A, NMNAT2, GRIA3, AP3B2, SOCS7, ABLIM1, ALKBH8, TCAF1, RUNX1T1, YLPM1, MAP6,
SLITRK1, MAPK10, NREP, MPPED2, ZIC1, ZFHX4, CLSTN2, KIF21A, ZC3H13, CBX1, ADGRB3, DCX, NOVA1, CASD1, DOK6, GRIA4, HTATSF1, ZNF354C, LNX1, CTNND2, SEMA6A, FAT3, ADGRL3, HMGN1, DCLK2,
CASTOR3P, GPM6B, TUBB2B, NUDT3, SULT1C4, CHL1, USP22, CAMK2D, SOX11, RBFOX2, GOLGA2P10, DACH1, RP11-382A20.3, CNTNAP3B, MYEF2, KIAA1549L, GPC2, PRPF39, EBF2, POU3F2, PPFIA2, WNT3, MAGI3, SPTBN1, RFX4,
ST8SIA2, CETN3, GRIA1, FAM171A1, ROBO1, AGAP1, MAP2, STOX2, ANK2, ZNF334, POU3F3, KIAA0408, RCOR2, SLC35F1, VANGL2, MAP9, NAPB, ABAT, TMEM178B, TSLIG3B, GPRASP1, ZIC4, YWHAZ, SPAST, NPAS3,
SYT11, POU3F4, DIP2C, TOP2B, PFN2, JAM2, MYH10, PTPRD, KIAA1549, RSF1, PAX3, CXADR, MARCHF6, TRIM2, RP3-403A15.5, RCN2, IRX2, ZFP90, PTPN11, FEZ1, BTBD3, FGF11, HACE1, TMTC4, KIF5A,
SCD5, EGLN1, MORN4, EN1, AUTS2, SCHIP1, XPR1, ARHGAP35, CRMP1, KIF5C, NBEA, CSMD2, CLSTN3, ST8SIA1, ARK2C, CDH2, SEPTIN7, SOX4, KIF26B, SOX9, NAP1L3, RAB3C, GNG2, DCLK1, CHRDL1,
DZIP1, DPYSL3, ATP9A, KAT6B, DENND2A, FIBIN, TMEM132C, CPLX2, ARHGEF25, CASK, LRRC7, TMEFF1, PRRC2B, PGAP4, KCNQ2, FRRS1L, ZNF536, PHF14, ADCY1, LSM14A, SERTAD4, ZNF532, TFAP2B, GXYLT1, DPP10,
ZFYVE9, RUFY3, ROBO2, SCN3B, GRIA2, EBF3, RGMB, SOX1, ADGRL2, SALL2, PAK3, IL17RD, MAP1B, SIX2, PPP2R2B, CHD7, CACNA2D1, DLG2, LRATD1, NTM, AKAP6, SNAP91, B3GALNT1, RBFOX1, NSD3,
PDZRN3, CREBZF, TUB, DPYSL5, DYNC1LI2, ASXL3, SOBP, DBN1, MN1, DDAH1, NEO1, NEUROD6, RAB6B, PRR36, POU4F1, KLHDC8A, CAMK4, ELAVL2, MEX3A, PCDHB2, ZNF521, PCDH15, ARHGAP21, ABCA3, NCAN,
CTNNA2, C11orf87, DLG5, ELAVL4, PPFIA4, CSRNP3, FZD10, BOD1L1, KAZN, KLF12, TMOD2, EFNB3, ATAD1, NADK2, NSG2, SDK1, PEG3, AFDN, FER, ZNF738, CRB2, ZKSCAN1, ADCYAP1R1, CD24, ZNF711
